Pathway: Diltiazem Action Pathway
Species: Mus musculus
Database: SMPDB, Enrichment Map gene sets
Identifier: SMP0000359
Note: members projected from human orthologs

Genes (40):
Kcnj4, Kcnj8, Kcnj5, Cacna1g, Scn5a, Kcnj2, Kcnk1, Hcn4, Kcnj11, Kcne1, Sntb2, Atp1b2, Ryr2, Cacnb1, Abcc9, Atp1b3, Snta1, Kcne2, Cacna1c, Kcna5, Chrm2, Abcc8, Kcnd3, Sntb1, Slc8a1,
Kcnh2, Atp1a3, Atp2a2, Prkar1a, Adrb1, Cacna2d2, Kcnj3, Dlg1, Prkaca, Cacna1h, Tpm2, Atp1a2, Atp1a1, Atp1b1, Kcnq1
